# complement component C1q complex

Organism: Macaca mulatta
Source: Gene Ontology annotations
Aspect: cellular component
Evidence codes: IEA electronic annotation

A protein-containing complex composed of six subunits of each of the three homologous polypeptide chains C1QA, C1QB, and C1QB. It is a subunit of the complement C1 complex. In addition to complement activation, C1q appears to have roles in homeostasis and cellular development, superoxide (O2-) production by neutrophils, blood coagulation and neurological synapse pruning.

Genes annotated directly (1):
- C1QC (complement C1q C chain): part of, IEA

Identifier: GO:0062167
Synonyms: C1q; Complement 1q
Parent terms: is a extracellular protein-containing complex
